Transcription factor: ZNF563 (zinc finger protein 563)
Species: Homo sapiens
Database: ChEA3 tissue library, other lower GI
Content: genes co-expressed with the factor in samples of this tissue

Co-expressed genes (300):
GS1-124K5.2, ZBED8L, CIBAR1, PDIA3P1, PHOSPHO2, LNP1, ZNF750, RP11-301M17.1, IRAK1BP1, ZNF662, OXSM, MRPL19, COIL, KCNC2, ZNF454, PROX2, EXOSC3, THAP5, MSANTD4, METTL25, IFT81, CD300LB, HPF1, PIWIL2, TP53RK,
AASDH, RMDN1, GIN1, RP11-24H1.1, MALSU1, GEMIN2, CDC40, PTH2R, XKR6, HDAC8, NEK1, GABRR1, PYHIN1, RP11-1099M24.7, ZNF546, BRIX1, SPMIP2, RP11-578F21.1, CATSPERT, BBS7, PSMD12, SYT10, PRIM1, MEIOC, CPEB1,
AC124914.3, BARD1, ODCP, THAP1, ZNF311, PIGM, NAF1, KRR1, PDCD6IPP1, MIX23, PCNPP1, SMC5, SYN3, AIRE, DTWD1, RBM44, FAM217A, USP16, ZNF610, TMEM70, PTER, SMIM10L1, AMN1, PIGF, ZNF85,
PLAAT5, DCAF12L1, GLRX2, ZNF582, CEP290, FAIM, ZSCAN9, ST8SIA5, NKAPL, RPSAP45, TXNDC9, CMC1, KRT18P11, FANCF, PSMD4P1, NDUFAF5, RP11-480N24.4, ANKRD49, TAF7L, REEP5, PMS1, ALG8, THNSL1, CEP15, METTL14,
VCF1, EDRF1, DMGDH, OR6K1P, KBTBD3, MPP4, CENPC, CNTN5, RNMT, ZNF626, RP1-191J18.65, RCC2P3, RP11-522B15.6, ALG1L5P, KIF3A, CTAG1B, RP11-1H8.4, BTBD10P1, PDLIM1P4, PRKAG3, KRT82, YBX1P7, RP11-104H15.12, ZNF880, CCDC121,
NLRP4, ABCB10P3, GTF2E1, RP11-536P16.5, FEN1P1, PPIL4, PPM1N, AC108479.2, CTAG1A, MARK2P9, ATAD2, TEFM, DNAJC24, CAMKMT, GPR83, RLIG1, ZNF271P, RPL7P17, RAD1, PCMTD1P1, CUL5, AF013593.1, AC116050.1, VN2R19P, KRTAP5-10,
NKIRAS1, ARFIP1, NSL1, C11orf65, ABRAXAS1, RBIS, NARS2, KIF25, RBM48, GGCT, TBC1D19, ZNF737, SEPTIN14, MTBP, TYW2, TM2D1, KIAA1586, FRG1JP, GLMN, GPATCH11, C1GALT1C1L, DCAF13, ZNF790, XTBD1, RPF2,
CEP70, RPS3AP41, TUBBP2, HTR3C, AC022210.2, RPS3AP44, FAM169BP, PEX7, ARMC2, NOC3L, FRA10AC1, ZNF624, ZNF860, ATF1, PRIMPOL, DGKE, ZNF257, ZNF419, ARHGEF33, IFT88, MRM3, AL662852.1, AL929561.1, BX248413.1, CR388407.1,
CR547123.1, CR933783.1, RP11-193H5.2, IFT25, KLLN, CRYGS, PRDM14, RBM43, ZUP1, MBIP, RP11-639F1.2, POLD3, MRPS31, TAFA2, ZNF682, RP11-762H8.2, BRMS1L, ZNF547, ZNF681, AC066615.1, BCCIP, ARL14EP, MRPL50, GPRC5D, AC004938.5,
MSL3B, RP11-693N9.1, PSMA3, AC018463.4, BTF3L4, TRAPPC2P10, CTD-2550O8.5, FSBP, SMIM14, RP11-486O13.3, RP11-330L19.2, RP11-685B14.1, MEIOB, ACSS3, NF1P5, RP11-292K15.1, RP11-686N4.1, RP11-368E13.1, RP11-378N18.1, RP5-849L7.1, WBP1LP5, AKR1B1P8, ZNF559-ZNF177, PALM2AKAP2, RP11-401E14.3,
CTD-2666L21.3, CTB-14A14.1, ARHGAP42P4, ABITRAM, HYKK, CCDC160, RP11-502F1.2, STK3, MTATP6P7, RPL10AP1, CTD-2314B22.2, RP5-1125M8.3, TIMM8A, RP11-90P16.2, SRFBP1, RPL5P30, RP3-354N19.1, RPL29P29, AC006160.8, AC106901.1, EIF5P2, RP3-380C13.2, RP3-422G23.3, UBE2V1P11, XXBAC-B476C20.10,
CTD-2552B11.3, IGLVV-58, LIPI, OR4A19P, RP11-578F21.13, RP11-15J23.1, RP11-480D4.5, GOLGA8S, GABRA3, AC151960.1, CTD-2298J14.1, RP11-289I10.3, WBP1LP10, RP1-27O5.3, C1orf52, HSPB9, AP000648.6, RP1-209B9.2, RP11-76E17.1, RPS29P13, PHB1P19, TBC1D31, RP11-278C7.1, KCTD6, COA5
